MDM2/MDM4 family protein binding
Homo sapiens, Gene Ontology annotations

Binding to a member of the MDM2/MDM4 protein family, comprising negative regulators of p53.

Identifier: GO:0097371
Parent terms: is a protein binding
Aspect: molecular function
Evidence codes: IDA direct assay; IEA electronic annotation; IPI physical interaction

Genes annotated directly (12):
- CDK5RAP3 (CDK5 regulatory subunit associated protein 3): enables, IPI with MDM2 PMID:16173922
- CDKN2A (cyclin dependent kinase inhibitor 2A): enables, IPI with MDM2 PMID:10801444; IPI with MDM2 PMID:16173922; IPI with MDM2 PMID:9529249
- MARCHF7 (membrane associated ring-CH-type finger 7): enables, IPI with MDM2 PMID:29295817
- PPARA (peroxisome proliferator activated receptor alpha): enables, IEA
- PSME3 (proteasome activator subunit 3): enables, IDA PMID:18309296
- RFWD3 (ring finger and WD repeat domain 3): enables, IPI with MDM2 PMID:20173098
- RPL37 (ribosomal protein L37): enables, IPI with MDM2 PMID:23874713
- RPS15 (ribosomal protein S15): enables, IPI with MDM2 PMID:23874713
- RPS20 (ribosomal protein S20): enables, IPI with MDM2 PMID:23874713
- TP53 (tumor protein p53): enables, IEA
- TP63 (tumor protein p63): enables, IPI with MDM2 PMID:25417702; IEA
- TP73 (tumor protein p73): enables, IPI with MDM2 PMID:25417702; IEA
